Organism: Mus musculus
Source: MSigDB 2026.2.Mm, GO cellular component

Members (274):
Actb, Ankrd34c, Celf1, Poli, Cma1, Prkaa2, Tubb5, Pabpc1, Eif4a1, Cirbp, Tdrd6, Psma4, Nsun2, Sqstm1, Rac1, Trim71, Gigyf2, Rbpms, Rc3h1, Ddx3x, Stau1, Casc3, Cdc42, Prrc2a, Stau2,
Zc3h12c, Hnrnpu, Hipk2, Samd4b, Pkp1, Trim30c, Upf1, Psma2, Ssb, Pabpc4l, Prrc2b, Smg1, Limd1, Larp4b, Piwil2, Kmt5b, Ddx19a, Kpna2, Mov10, Kpnb1, Rpl6, Eif4ebp2, Rbpms2, Tnrc6b, Pabpc1l,
Pabpc6, Smg5, Slc25a54, Tia1, Top1, Ang6, Htt, Mapt, Parp12, Nfkbiz, Mex3a, Sncaip, Asz1, Tnrc6a, Pum1, Igf2bp3, Psma6, Serpinb1b, Ago2, Zar1l, Tdrd9, Eif4e, Nxf2, Khsrp, Trim12c,
Khnyn, Lsm1, Igf2bp2, Serpinb1c, Hoxd10, Aicda, Isg20, Pum2, Helz2, Poldip3, Cnot8, Csde1, Gabpb1, Trim25, Ubap2l, Marcks, Pnrc2, Kif5a, Zc3h12b, Ddx3y, Dcp2, Ghr, Hax1, Rc3h2, Psmc3,
Ythdf2, Ddx4, Rpl28, Tdrd7, Ctsh, Exd1, Ang5, Serpinb1a, Patl2, Usp5, Mir23a, Ythdf3, Ctsg, Heca, Tdrd1, Nanos3, Cpeb1, Ago3, C9orf72, Lsm10, Pan2, Slc39a2, Btbd2, Hnrnpk, Endov,
Upf2, Ddx25, Dcps, Tial1, Tdrd5, Bpi, Myh1, Mov10l1, Mcrip1, Prrc2c, Ybx1, Patl1, Dcp1b, Noct, Zfand1, Dhx9, G3bp2, Henmt1, Zfp36, Bard1, Gtsf1, Tdrkh, Dazap2, Mcrip2, D1Pas1,
Pcbp1, Iqgap1, Piwil1, Snrpb2, Mbnl1, Dcp1a, Cnot1, Garre1, G3bp1, Dyrk3, Taf5l, Ago4, Mobp, Nynrin, Larp4, Pan3, Lsm3, Uhmk1, Trim30d, Zar1, Caprin1, Eid1, Lin28a, Mael, Ythdf1,
Ajuba, Eif4g1, Syne1, Rps4x, Edc3, Ddx1, Ang, Dis3l2, Eif3b, Trim30a, Tnrc6c, Hnrnpab, Trim5, Rbm20, Cnot2, Ckap5, Zc3h12d, Larp1, Rnf135, Rptor, Fam184a, Nxf1, Nbdy, Fmr1, Zfp36l1,
Shfl, Xrn1, Atxn2l, Lsm14b, Eif4e2, Dhx36, Znfx1, Btbd1, Tardbp, Nufip2, Ncl, Usp3, Lsm14a, Ina, Smn1, Cnot7, Piwil4, Fxr1, Wtip, Qki, Tuba1a, Pabpc4, Eif4enif1, Elavl1, Nxf3,
Ang4, Cep112, Ddx6, Pqbp1, Atxn2, Rplp0, Ogfod1, Kif3c, Psmc2, Bmal1, Apobec3, Mex3b, Rps6, Samd4, Eif2s1, Snrpg, Pabpc2, Edc4, Cnot3, Trim21, Zc3h12a, Carhsp1, Ptbp1, Rbfox1, Hnrnpa2b1,
Lsm6, Grb7, Rbm4, Arc, Helz, Cdk9, Dync1i1, Habp4, Shb, Vcp, Lsm4, Rock2, Nanos2, Cnot9, Rock1, Fxr2, Clock, Sarnp, Mfsd2a, Tut4, Igf2bp1, Ppp6r2, Ago1, Ang2

Gene set: GOCC_CYTOPLASMIC_RIBONUCLEOPROTEIN_GRANULE
cytoplasmic ribonucleoprotein granule
Exact source: GO:0036464
